xenobiotic transmembrane transporter activity
Candida parapsilosis CDC317, Gene Ontology annotations

Enables the directed movement of a xenobiotic from one side of a membrane to the other. A xenobiotic is a compound foreign to the organism exposed to it. It may be synthesized by another organism (like ampicilin) or it can be a synthetic chemical.

Identifier: GO:0042910
Parent terms: is a transmembrane transporter activity
Child terms with annotated genes: benzoate transmembrane transporter activity (4)
Aspect: molecular function
Evidence codes: IEA electronic annotation

Genes annotated directly: enables, IEA (5):
- MDR1
- CPAR2_200150 (uncharacterized protein)
- CPAR2_703330 (uncharacterized protein)
- CPAR2_213250 (uncharacterized protein)
- CPAR2_110160 (uncharacterized protein)

Further genes annotated to more specific terms (4):
HBT3, HBT1, HBT4, HBT2
